# GO0002029 desensitization of g protein coupled receptor protein signaling pathway

Organism: Mus musculus
Source: miEAA, miRWalk GO mature

microRNAs (6):
- mmu-miR-34b-5p
- mmu-miR-7b-5p
- mmu-miR-425-5p
- mmu-miR-297a-5p
- mmu-miR-30e-5p
- mmu-miR-181a-5p
